# TG(20:1(11Z)/18:1(11Z)/20:2n6)

Organism: Homo sapiens
Source: Harmonizome dataset HMDB Metabolites of Enzymes
Set type: metabolite
Association: protein-metabolite associations by manual literature curation
Measurement: association by literature curation

Genes (34):
CES1, P4HB, LIPA, APOA4, CPT2, LIPF, LIPE, LIPG, MOGAT2, PLB1, PNPLA3, CPT1B, MOGAT3, APOC3, DGAT1, APOA5, CEL, PNLIPRP1, LPL, PNLIPRP2, LIPC, PNLIP, MOGAT1, MGLL, SLC27A1,
CD36, MTTP, APOE, DGAT2, APOA1, APOB, PNPLA4, CPT1A, CETP

Link: http://www.hmdb.ca/metabolites/HMDB50477
